Organism: Saccharomyces cerevisiae S288C
Source: Gene Ontology annotations
Aspect: molecular function
Evidence codes: EXP inferred from experiment; IEA electronic annotation

Genes annotated directly (2):
- CET1 (polynucleotide 5'-phosphatase): enables, IEA
- CTL1 (polynucleotide 5'-phosphatase): enables, EXP PMID:10219091; IEA

GO term: mRNA 5'-triphosphate monophosphatase activity
A 5'-end triphospho-[mRNA] + H2O = a 5'-end diphospho-[mRNA] + H+ + phosphate.
Identifier: GO:0140818
Synonyms: mRNA 5'-phosphatase activity
Parent terms: is a polynucleotide 5'-phosphatase activity; is a pyrophosphatase activity; is a catalytic activity, acting on RNA
